# ZNF275 (zinc finger protein 275)

Organism: Homo sapiens
Source: ChEA3 tissue library, liver
Content: genes co-expressed with the factor in samples of this tissue

Co-expressed genes (300):
CTXND1, AC010646.3, KCTD21, PLGLB1, RNF185, CCM2L, SEC16B, ZBED1, NEURL1B, ZRANB1, PCSK6, TAT, ZFP92, RP5-875O13.7, R3HDM2, ADGRF5, LHX2, LIMD1, ATOSA, TLCD4-RWDD3, CPT2, NT5C1B, PLG, PLGLB2, DESI1,
DPY19L4, HLA-DPA3, AC144568.4, GLUD1P2, GNPNAT1, IDSP1, F11, CERS2, OR7E47P, CHL1, POFUT1, CCDC180, ZNF596, OR2A9P, KRT18P34, CR848007.2, R3HDML, ACR, FOXN3, GOLGA8M, AC240274.1, LRRC7, ANKEF1, NBPF1, RP11-6L6.2,
AC009963.3, FAM238B, COX7BP2, LINC02881, LAP3, TANGO6, RAB28P5, CH17-385C13.2, RP11-551L14.8, PZP2P, SMAD1, SIGLEC11, CAPN3, NUDT3, NSUN6, ST13P6, RP11-23J9.7, ACSM5P1, SIGLEC16, MISFA, RP11-848G14.2, ACSM5, AKR1C8, CD101, PINK1,
TLR2, ITGA9, DGCR5, CA3, PLGLA, SLC38A3, NFATC3, RP5-1099D15.1, AC025263.3, ABCB1, NBPF25P, PTEN, CTD-2104P17.1, PRSS51, MPEG1, RNASE4, GTF2IP7, RNF103, RP11-495P10.10, LMOD1, RP11-497H16.7, TRPV5, MBL1P, TK2, TIRAP,
ACKR5, AC000095.12, GS1-21A4.2, GDF7, TPRG1, TMED6, TMEM26, AHCYP2, GCSHP3, GPR146, SLC8A1, BTG1P1, EPB41L5, RP11-505K9.4, UBXN8, MEI4, PPIEL, RNF2P1, PDPK2P, RP11-369J21.13, DPPA2P4, LRRC77P, RPL23AP81, RP11-50E11.2, RP5-875O13.6,
RP11-248C1.3, RP11-435F17.3, SEC22B, BMS1P1, RP11-231C14.6, CDC14B, LILRA3, FAM91A1, NLRP11, MRPL35P2, CCPG1, ST13P5, FAM238A, CLCP1, RBM8B, AC007875.2, HNRNPA1P7, SAA4, RPL13P6, POLDIP2, POLR1HASP, ANO5, AC005779.2, GLUD1P3, RP11-141C7.2,
IFT70A, OR2C3, RP11-73B2.6, MAPK8IP1, HCG27, RP11-756A22.7, MT1CP, ANOS2P, RP11-128B16.5, ZP3RP, SMIM2, MICE, CTC-490E21.12, RP13-33H18.1, LDHAL6B, GLUD1P6, HAPSTR1, PDXDC2P, CSNK2A3, PDZK1P1, PGBD4P3, KIAA0040, RP11-403P17.5, ACOT6, ADAM20P1,
RP11-236F9.2, ST13, PDXDC1, C1QTNF9B, AC007389.1, MT1X, HCG22, BEND3P2, RP11-403I13.4, CYP2G1P, TSSK1B, RP11-1305N21.3, HNRNPA1P62, RP11-508N22.9, HMGB1P35, FAM91A3P, MLYCD, RP11-69H7.2, CYP2U1, ZCCHC18, AL365273.1, CCDC179, RP13-210D15.4, MRPL35P3, YTHDF3,
RP11-741G21.1, RP11-23J9.6, CEP164P1, TRIM26BP, CALML3, CLDN34, XX-FW81066F1.2, BMS1P21, JAM2, SPINK7, RP11-403I13.9, PCBP2, FADS2B, MT1DP, L3HYPDH, OR5AK2, ESRRAP2, RP5-1173I20.1, SAA2-SAA4, RP11-84A14.6, AC073135.8, CICP6, PSPC1P1, BP-2171C21.2, SLC37A4,
HSFY2, BLK, CHRNB2, SLC6A21P, RP11-15B24.3, ELOA, PPP1R2P2, MED28P7, RP11-360D2.1, AF011889.5, IFITM4P, FAM25A, RP4-614O4.11, PFN1P3, RP11-342A23.1, NUDT7, AC092651.1, IMPA1P1, CTD-2285G11.1, CLCA4, ADAD2, RP11-382B18.5, SCGB1A1, RP11-343C2.7, SCAMP1,
RP11-157L3.6, PSMB3P2, SPDYE18, RP11-795F19.5, RP11-146B14.1, HMGN2P28, SLC39A12, RSU1P3, ZHX3, RP11-266K4.1, CH17-478G19.2, OR5BK1P, ATE1OSP, RPS21P4, FMO2, AC007228.8, SPAAR, CYP4A26P, OR6M3P, SIGLEC22P, RP5-937E21.8, ST3GAL1P1, SYNJ2BP, RP11-643G16.4, TEX12,
AC018735.1, CTD-2547E10.6, RP11-746M1.8, API5P2, AC010642.2, PFN1P6, ZNF839P1, RP11-346J10.2, FXYD6-FXYD2, DEFB109D, RP11-1281K21.2, ITGAD, RP11-25H11.1, PKD1L3, LINC03124, GPR79P, HMGB3P20, BMS1P2, RP11-10G12.2, PFN1P8, BMS1P7, PFN1P4, RP11-1036E20.7, CFAP99, RP11-453E17.3
